NFIC (nuclear factor I C)
Homo sapiens, RegNetwork

Targets (572):
NKPD1, MMP23B, AHSG, PRODH, MIR4656, PDE6D, ZC3H12B, CACNA1G-AS1, EML3, SYVN1, DTL, CHAC1, SMAD7, PLEKHN1, PCK2, AUNIP, LGI2, HNRNPA1, SNRPA, GH2, ATXN7, FOS, FAM181A-AS1, NEO1, ZCCHC14,
ZNF593, HRAS, CNTROB, NTN1, ALAS1, LENG9, CCER1, CYP27B1, DGAT1, MGST1, H2AC11, SYT1, APOA2, ATRAID, TFPI2, CYP17A1, CEMIP2, GDPD2, CARD10, NEFM, SLCO2A1, DNAJC22, KCNK4, KCNH2, MSANTD2,
LINC00629, MED21, PTH1R, LGR4, HIC1, F3, MIR601, AP4S1, MIR550A1, TMEM47, ATP2A3, EDEM1, GFAP, VWA1, RPL28, NFIB, HOXD13, SIRT6, RGN, MIR26B, NHERF2, RASGEF1C, COL6A3, FBXL19, KTI12,
SOCS7, MIR496, RNF25, PTGS2, MORC2, OAT, MIR4646, AMELY, MCF2L-AS1, ZNF205-AS1, JADE2, RDH5, INSR, PLPPR5, FGF4, ESRRG, ZP3, F9, CCDC85B, IRAG1, MIR22HG, PGK1, NNAT, NOG, CATSPERQ,
COL13A1, NTF4, HOXB6, CRYGN, TMEM51-AS1, DDX39B, MIR1469, SELENOO, SUGP1, C4A, APP, CDC27, CRLF1, KCTD13, TRPC1, GNA11, LONP2, OLIG2, H2AC25, CYP1A2, SPATA20, PXDC1, MAMSTR, MIR22, HSD11B2,
SNORD119, PRPH, IL17RC, RRAS, TRIM24, WT1, MIR658, TTC21A, ZNF436-AS1, HMGCS2, THBS4, GARIN5B, THPO, CALM3, TBC1D17, UNC93B1, LINC01426, IFFO1, SEC14L2, SPATA2, MRGPRE, ADH6, MIR4690, NDUFB9, SMUG1,
CYP11A1, NYAP1, ALG6, PRR19, RTP1, PRXL2A, BCL6B, MKLN1, MATN1, LLPH, HEXA, PHKG1, NDUFS3, NOL3, DDR1, FOXD2-AS1, MIR129-2, WNT2B, LZTR1, HMGB1, YTHDF2, MAZ, DDB2, LTBP3, CHRDL1,
USP27X, ADRB2, CSH1, TUSC1, PROC, CTSA, RAPGEF6, FBXL9P, VPS16, RAP1GAP2, CEBPG, LRRC8D, UGT8, NME1, RUNX2, SPINT2, TUSC2, LOC283856, RINT1, TUBA4B, HBA2, HCG17, CPED1, E2F3, ZNF653,
MMP15, P2RY4, ALDOA, MBP, MFAP4, FAM204A, MIR378D1, MIR324, SUDS3, NOL4, HOXA6, KCNQ1, HS6ST3, MIR642B, IL6, RAD54L, TRIM26, TRMT1L, ZKSCAN7, SETD7, WDR13, TNNI3, TF, ABCB6, TPBGL,
COL18A1, ARID4A, ARHGEF39, BAHD1, KNCN, NKIRAS2, GNRH1, ADCY7, CYB5R3, CYP4F2, RPE65, CRAT, NR3C1, EIF4G1, GRXCR2, NKX2-3, NHSL2, PRKG1, TARS3, IRX2-DT, GTF3C1, FABP7, LINC00466, SGSM2, ALK,
TRAPPC6A, DEXI, MC5R, SYNPO, FHL5, NDUFA1, FHIP1B, ATP9B, GLRX, AGAP2-AS1, FN1, PON1, ENTPD3, CDH10, C8G, ADA, ZYX, FER1L6-AS1, POU1F1, ACTR3, GPR152, ADAMTSL3, STMN1, GUCY1B1, CAV1,
PREX2, MIF4GD, FBXL6, CDR2L, TPD52L3, MBLAC2, MMP23A, IRS2, ZFX-AS1, LAMTOR2, ITGB8, TINAGL1, EDN1, MCCC2, ZNF384, KCNH3, SLC3A2, SPIB, MAGI2, ACSS2, CASKIN2, MYBPH, C15orf62, PRR3, SNAPC1,
SOS1, NOS1, TBX19, FAM181A, BIRC6, COL1A1, ITGA5, LETR1, GTF3C2, CCDC9B, HEY1, CAPN3, MLC1, MAP6D1, CCDC184, MBL2, SEPTIN9, FLII, COL3A1, TKTL2, PFDN5, SLC25A3, REV3L, UBA3, CHRD,
SLC2A4, ANKRD54, PPTC7, LOC100505782, RBP1, AMELX, AGXT, PPIL1, FLNB, POLD1, ARFIP2, TNNC2, PFKFB3, F13A1, LINC00628, LOC100507634, PLAT, SIPA1, HOXC13-AS, CCL2, SAMD12-AS1, CTDP1, SLC12A2, WHR1, TEF,
TAS2R38, TTC9C, CERKL, HSPA1A, PPP5D1P, FIBP, DOLK, HNRNPKP3, KIAA2013, ITGAV, C2, SETD5, UBE2QL1, PICK1, CNOT3, CLSTN3, NOTUM, GATAD2B, CTDSP1, MPPED2, ZNHIT1, FREM1, DUSP23, HR, FBXO9,
SLC25A43, TAF8, GRHL1, PPP1R14A, HMOX1, SPEM1, ARL4C, CDC42EP2, SLC27A2, NR2F2, SLC43A1, NTNG2, MTMR3, H3C12, WNT6, ABRAXAS2, KCNE5, UBTF, JUP, CACNG8, MYC, PABPC1L2A, CDK2AP1, ADPRS, KMT2A,
NUP188, ADAMTS12, H2AC12, SPR, ARG1, HOXC4, HIPK4, HCG18, H2AC13, VPS72, TIMM23, ANKRD28, KCNK3, HSPBP1, CYP1A1, LHCGR, VWF, ATF4, KLF7, MIR1224, KRT17, NFATC3, ADAMTS6, PTMS, SFTPB,
MIR377, HOXA5, GNAO1-AS1, FST, MCF2L, LGR6, AHDC1, TSC2, GANAB, AHNAK, LENEP, IFT140, MIR4712, ATP1A1, SDHAF1, SLC34A2, KLHDC7A, H1-10, H3C10, UNCX, MIR154, DHRS7, TMEM91, MNT, MIR4640,
RUFY4, FCGBP, GALNT13, AGT, CABP4, SERPINE1, SALL3, HGF, POLA2, TEAD2, ME3, MRPL20-AS1, TREML1, EGR3, MIR3131, CEP170, HAPSTR1, CCDC159, LINC00261, POLE2, GRWD1, CBLIF, CIROZ, SPATA24, C4BPB,
FRMD4B, NEUROG3, PRDM12, SCD, TXNIP, SHC4, ARHGEF17, PKLR, NTSR1, PIGH, SNORD117, ARID1B, UBE2S, CGA, GPR157, ZNF511, POLD2, MDK, DIP2B, GRP, FRY, SOX9, IGSF8, AKIRIN1, VWA8,
SNX13, NUDT18, TP53, ETV4, DDB1, MIR126, PIK3R2, ELN, PFN1, CREBBP, CCNE2, FLJ12825, STK24, PDE7A, GPR27, MAB21L1, MSMP, STOX1, MAP7D1, KIF12, PPP1R3E, PTGIR, CSNK2A2, IRF3, PIR,
SGK2, TPBG, FFAR2, CFAP119, PRR34-AS1, MIR3143, AFP, ANKRD63, NPY, JUN, RFX1, TFAP2A, PRICKLE4, PEX14, GOT1, PFKFB1, SFTPC, ANKS6, AMPD2, BMP1, TP63, ROCK1, DMRT3, KLF13, UROS,
FBRS, MAFB, SOD1, HMGA2, CSNK2A1, TLX3, POU3F4, ADAMTS10, H2AC17, MIR328, GBA2, IL23A, BCL11A, DBN1, PRG2, PANK2, CRTC3, TLX1, HOXA11-AS, PTCH1, NKX2-2, GPR137C
